optic nerve morphogenesis
Rattus norvegicus, Gene Ontology annotations

The process in which the anatomical structure of the optic nerve is generated and organized. The sensory optic nerve originates from the bipolar cells of the retina and conducts visual information to the brainstem. The optic nerve exits the back of the eye in the orbit, enters the optic canal, and enters the central nervous system at the optic chiasm (crossing) where the nerve fibers become the optic tract just prior to entering the hindbrain.

Identifier: GO:0021631
Parent terms: is a cranial nerve morphogenesis; part of optic nerve development
Child terms with annotated genes: optic nerve structural organization (2)
Aspect: biological process
Evidence codes: ISO sequence orthology

Genes annotated directly (1):
- Pax2 (paired box 2): involved in, ISO

Genes annotated directly: acts upstream of or within, ISO (4):
Gli3, Chrnb2, Ephb1, Ephb2

Further genes annotated to more specific terms (1):
- Kcna2 (potassium voltage-gated channel subfamily A member 2)
